Compound: BLU-9931
Species: Homo sapiens
Database: DGIdb

Targets (4):
- FGFR1 (fibroblast growth factor receptor 1): inhibitor; GuideToPharmacology
- FGFR2 (fibroblast growth factor receptor 2): inhibitor; GuideToPharmacology
- FGFR3 (fibroblast growth factor receptor 3): inhibitor; GuideToPharmacology
- FGFR4 (fibroblast growth factor receptor 4): inhibitor; GuideToPharmacology
